Organism: Candida tropicalis MYA-3404
Source: Gene Ontology annotations
Aspect: molecular function
Evidence codes: IEA electronic annotation

Genes annotated directly (1):
- HOS2: enables, IEA

GO term: tubulin deacetylase activity
Catalysis of the reaction: N-acetyl(alpha-tubulin) + H2O = alpha-tubulin + acetate.
Identifier: GO:0042903
Parent terms: is a hydrolase activity, acting on carbon-nitrogen (but not peptide) bonds, in linear amides; is a protein lysine deacetylase activity
